Relations of Homo sapiens FUCA2 in MSigDB transcription factor motif sets, through Pathway Commons

FUCA2 has its expression controlled by SREBF1; TCF3.